Relations of Homo sapiens AR in curated interaction databases, through Pathway Commons (part 2 of 2)

AR interacts with MYO5B (BioGRID) [PMID 32814769]; MYO5C (BioGRID) [PMID 32814769]; MYO6 (BioGRID) [PMID 32814769]; MYSM1 (BioGRID) [PMID 31761786]; NAPA (BioGRID) [PMID 35785414]; NCOA1 (BIND/IntAct/BioGRID/HPRD) [PMID 10454563, 10567563, 10601285, 10731636, 11096094, 12163482 and 7 more]; NCOA2 (BIND/IntAct/DIP/BioGRID/HPRD) [PMID 9717843, 10454556, 10454563, 10601285, 10935543, 12588987 and 10 more]; NCOA3 (IntAct/BioGRID/HPRD) [PMID 10965917, 11747336, 14966121, 16951154, 21047772, 32668201 and 2 more]; NCOA4 (BIND/IntAct/DIP/BioGRID/HPRD) [PMID 8643607, 9636157, 9892017, 10318905, 10347167, 10517667 and 7 more]; NCOA6 (IntAct/BioGRID) [PMID 14645241, 33640491]; NCOR1 (IntAct/BioGRID/HPRD) [PMID 11971970, 12089345, 14593076, 15256534, 15598662, 16469706 and 9 more]; NCOR2 (BioGRID/HPRD) [PMID 11923464, 12441355, 14593076, 15062576, 15598662, 17356171 and 6 more]; NDE1 (BioGRID) [PMID 24722188]; NDRG1 (BioGRID) [PMID 35785414]; NDUFA3 (BIND) [PMID 16137620]; NEFL (BioGRID) [PMID 28611094]; NEK9 (BioGRID) [PMID 32814769]; NELFA (IntAct/BioGRID) [PMID 33640491]; NELFCD (BioGRID) [PMID 20069563]; NELFE (IntAct/BioGRID) [PMID 33640491]; NFATC2IP (BioGRID) [PMID 33640491]; NFIA (BioGRID) [PMID 33640491]; NFIB (IntAct/BioGRID) [PMID 33640491, 35785414]; NFIC (IntAct/BioGRID) [PMID 33640491]; NFIX (IntAct/BioGRID) [PMID 33640491].
AR interacts with NFKB1 (HPRD) [PMID 8798655]; NFRKB (IntAct/BioGRID) [PMID 33640491]; NIPBL (IntAct/BioGRID) [PMID 33640491]; NISCH (HPRD) [PMID 15028622]; NKX3-1 (BioGRID) [PMID 34585037, 34743733, 35785414]; NLRP10 (BioGRID) [PMID 19762545]; NONO (BioGRID/HPRD) [PMID 12810069, 17452459, 35785414]; NPRL3 (BioGRID) [PMID 32814769]; NR0B1 (BioGRID/HPRD) [PMID 11875111, 12771131]; NR0B2 (BioGRID/HPRD) [PMID 11735420, 17482455]; NR2C1 (BioGRID/HPRD) [PMID 12949936]; NR2C2 (IntAct/DIP/BioGRID/HPRD) [PMID 10611280, 33640491]; NR2F6 (BIND) [PMID 16137620]; NR3C1 (HPRD) [PMID 9162033]; NR3C2 (HPRD) [PMID 12644298]; NR5A1 (HPRD) [PMID 11518799]; NRIP1 (HPRD) [PMID 9368054]; NSD1 (BioGRID/HPRD) [PMID 11266437, 11509567, 23975195]; NSD2 (IntAct/BioGRID) [PMID 19481544]; NSUN2 (BioGRID) [PMID 35785414]; NUBP2 (BioGRID) [PMID 32814769]; NUDT21 (BioGRID) [PMID 33640491, 35785414]; NUMA1 (BioGRID) [PMID 35785414]; NUP188 (BioGRID) [PMID 32814769]; NVL (BioGRID) [PMID 32814769].
AR interacts with OAZ1 (BIND) [PMID 16137620]; OBSL1 (BioGRID) [PMID 31343991]; OGT (IntAct/BioGRID) [PMID 33640491, 34585037, 35785414]; ORC2 (BioGRID) [PMID 33640491]; OTUB1 (BioGRID) [PMID 35785414]; PA2G4 (IntAct/BioGRID/HPRD) [PMID 9565586, 12165860, 15583694]; PABPC1 (BioGRID) [PMID 32814769]; PAGR1 (IntAct/BioGRID) [PMID 23161582, 33640491]; PAICS (BioGRID) [PMID 32814769]; PAK6 (BioGRID/HPRD) [PMID 11278661, 11773441, 14573606, 23132866]; PARK7 (IntAct/BioGRID) [PMID 12612053, 17510388]; PARP1 (BioGRID/HPRD) [PMID 15640154, 35785414]; PARP12 (BioGRID) [PMID 32814769]; PATZ1 (BioGRID) [PMID 11719514]; PAX5 (BioGRID) [PMID 33640491]; PAX6 (BioGRID) [PMID 19790232, 21935435]; PAXBP1 (BioGRID) [PMID 33640491]; PAXIP1 (IntAct/BioGRID) [PMID 33640491]; PBRM1 (BioGRID) [PMID 33640491, 35785414]; PCBP1 (BioGRID) [PMID 35785414]; PCBP2 (BioGRID) [PMID 32814769]; PCF11 (IntAct/BioGRID) [PMID 33640491]; PCGF1 (IntAct/BioGRID) [PMID 33640491]; PCM1 (BioGRID) [PMID 32814769]; PDS5A (BioGRID) [PMID 35785414].
AR interacts with PELP1 (BioGRID) [PMID 15466214, 17192406]; PFN1 (BioGRID) [PMID 35785414]; PGAM5 (BioGRID) [PMID 32814769]; PGK1 (BioGRID) [PMID 33096483, 35785414]; PHB1 (BioGRID) [PMID 16964284]; PHB2 (BioGRID) [PMID 32814769]; PHF12 (IntAct/BioGRID) [PMID 33640491]; PHF21A (IntAct/BioGRID) [PMID 33640491]; PHF3 (IntAct/BioGRID) [PMID 33640491]; PHGDH (BioGRID) [PMID 32814769]; PIAS1 (BioGRID/HPRD) [PMID 10628744, 11117529, 11877418, 25552417, 31752909, 35785414]; PIAS2 (BioGRID/HPRD) [PMID 9920921, 11117529, 11477070]; PIAS3 (BioGRID/HPRD) [PMID 11071847, 11117529, 12804609]; PIAS4 (BioGRID/HPRD) [PMID 11439351, 14981544]; PIK3R1 (IntAct/BioGRID) [PMID 12933816, 14668339, 24728074]; PIK3R2 (IntAct/BioGRID) [PMID 24728074]; PIK3R3 (IntAct/BioGRID) [PMID 24728074]; PIN1 (BIND/BioGRID) [PMID 16137620, 34585037]; PKM (BioGRID) [PMID 32814769]; PKN1 (DIP) [PMID 20228790]; PLAA (BioGRID) [PMID 35785414]; PLCG1 (IntAct/BioGRID) [PMID 24728074]; PLCG2 (IntAct/BioGRID) [PMID 24728074]; PLRG1 (BioGRID) [PMID 35785414]; PMEPA1 (BioGRID) [PMID 18703514].
AR interacts with PNKP (BIND) [PMID 16137620]; PNN (BioGRID) [PMID 33640491]; PNRC1 (HPRD) [PMID 10428808, 10894149]; PNRC2 (HPRD) [PMID 10894149]; POLD1 (BioGRID) [PMID 32814769]; POLH (IntAct/BioGRID) [PMID 33640491]; POLR2A (BIND/IntAct/DIP/HPRD) [PMID 15640154, 15899964, 24759320]; POLR2H (BioGRID) [PMID 32814769]; POU2F1 (BioGRID/HPRD) [PMID 10480874, 11096094]; POU2F2 (BioGRID) [PMID 10480874]; POU5F1 (HPRD) [PMID 11096094]; PPID (BioGRID) [PMID 20661446]; PPIL3 (BioGRID) [PMID 33640491]; PPP1CA (BioGRID) [PMID 19622840, 26636645, 26847655, 28062857]; PPP1CB (BioGRID) [PMID 32814769]; PPP2CA (BioGRID) [PMID 20048054]; PPP2R2A (BioGRID) [PMID 28611094]; PPP5C (BioGRID) [PMID 20661446]; PPWD1 (BioGRID) [PMID 33640491]; PRAME (BioGRID) [PMID 32814769]; PRDX1 (IntAct) [PMID 17909037, 19737972]; PRDX4 (BioGRID) [PMID 32814769]; PRKAG1 (BioGRID) [PMID 32814769]; PRKCB (IntAct/DIP) [PMID 20228790]; PRKD1 (BioGRID) [PMID 32814769].
AR interacts with PRKDC (IntAct/BioGRID/HPRD) [PMID 15640154, 26175416, 35785414]; PRKG1 (BioGRID) [PMID 23755100]; PRMT1 (BioGRID/HPRD) [PMID 11050077, 35785414]; PRPF19 (BioGRID) [PMID 35785414]; PRPF3 (BioGRID) [PMID 33640491, 35785414]; PRPF40A (BioGRID) [PMID 35785414]; PRPF6 (BioGRID/HPRD) [PMID 12039962, 35785414]; PRPF8 (BioGRID) [PMID 26371515, 32814769, 35785414]; PRR12 (IntAct/BioGRID) [PMID 33640491]; PRRC2B (IntAct/BioGRID) [PMID 33640491]; PSMA1 (BioGRID) [PMID 32814769]; PSMA2 (BioGRID) [PMID 32814769]; PSMA6 (BioGRID) [PMID 32814769]; PSMA7 (BioGRID) [PMID 32814769]; PSMB1 (BioGRID) [PMID 32814769]; PSMB2 (BioGRID) [PMID 32814769]; PSMB3 (BioGRID) [PMID 32814769]; PSMB4 (BioGRID) [PMID 32814769]; PSMB5 (BioGRID) [PMID 32814769]; PSMC1 (BioGRID) [PMID 32814769]; PSMC2 (BioGRID) [PMID 32814769]; PSMC3 (BioGRID) [PMID 19325002, 32814769]; PSMC3IP (HPRD) [PMID 11739747, 19325002]; PSMC4 (BIND/BioGRID) [PMID 16137620, 32814769]; PSMC5 (BioGRID) [PMID 32814769, 34585037].
AR interacts with PSMC6 (BioGRID) [PMID 32814769]; PSMD1 (BioGRID) [PMID 32814769]; PSMD11 (BioGRID) [PMID 32814769]; PSMD12 (BioGRID) [PMID 32814769]; PSMD13 (BioGRID) [PMID 32814769]; PSMD14 (BioGRID) [PMID 32814769]; PSMD2 (BioGRID) [PMID 32814769]; PSMD3 (BioGRID) [PMID 32814769]; PSMD5 (BioGRID) [PMID 35785414]; PSMD6 (BioGRID) [PMID 32814769]; PSMD7 (BioGRID) [PMID 32814769]; PSPC1 (BioGRID) [PMID 12810069, 35785414]; PTBP1 (BioGRID) [PMID 35785414]; PTEN (BioGRID/HPRD) [PMID 12914534, 15205473]; PTGES3 (BioGRID) [PMID 20048054, 22899854]; PTK6 (IntAct/BioGRID) [PMID 24728074]; PTPN11 (IntAct/BioGRID) [PMID 24728074]; PUF60 (BioGRID) [PMID 35785414]; PXN (HPRD) [PMID 12941817]; PYGO2 (IntAct/BioGRID) [PMID 33640491]; QPCTL (BIND) [PMID 16137620]; QSER1 (IntAct/BioGRID) [PMID 33640491]; RAB10 (BioGRID) [PMID 32814769]; RAB11FIP1 (BioGRID) [PMID 32814769]; RAC3 (HPRD) [PMID 11747336].
AR interacts with RACK1 (BioGRID/HPRD) [PMID 12958311, 17108144, 32814769]; RAD50 (BioGRID) [PMID 35785414]; RAD54L2 (BioGRID) [PMID 12058073, 16212558, 19692572]; RAD9A (BioGRID/HPRD) [PMID 14966297]; RAF1 (BioGRID/HPRD) [PMID 8349631]; RAI1 (BioGRID) [PMID 28611094, 33640491]; RAN (DIP/BioGRID/HPRD) [PMID 10400640, 18565325, 32814769]; RANBP3 (BioGRID) [PMID 33640491]; RANBP9 (BioGRID/HPRD) [PMID 12361945, 16595702]; RAP1A (BioGRID) [PMID 32814769]; RASA1 (IntAct/BioGRID) [PMID 24728074]; RAVER1 (BioGRID) [PMID 33640491, 35785414]; RB1 (BIND/BioGRID/HPRD) [PMID 9675141, 9813067, 16964284]; RBAK (HPRD) [PMID 14664718]; RBBP5 (BioGRID) [PMID 33640491]; RBL1 (BIND/BioGRID) [PMID 11799066, 23853093]; RBL2 (BIND) [PMID 11799066, 15525513]; RBM10 (IntAct/BioGRID) [PMID 33640491, 35785414]; RBM12 (IntAct/BioGRID) [PMID 33640491, 35785414]; RBM14 (BioGRID) [PMID 32814769, 35785414]; RBM17 (IntAct/BioGRID) [PMID 33640491]; RBM25 (BioGRID) [PMID 35785414]; RBM26 (IntAct/BioGRID) [PMID 33640491]; RBM27 (IntAct/BioGRID) [PMID 33640491]; RBM33 (IntAct/BioGRID) [PMID 33640491].
AR interacts with RBPJ (BioGRID) [PMID 33640491]; RCC2 (BioGRID) [PMID 28611094]; RCHY1 (BioGRID/HPRD) [PMID 12200228, 16914734, 17721809, 27903893]; RCOR1 (IntAct/BioGRID) [PMID 28611094, 33640491, 34585037]; RCOR3 (IntAct/BioGRID) [PMID 33640491]; RECQL (BioGRID) [PMID 35785414]; REL (BioGRID) [PMID 17011549]; RELA (HPRD) [PMID 8798655]; REPS2 (BIND/BioGRID) [PMID 15604093]; RERE (IntAct/BioGRID) [PMID 33640491, 35785414]; RET (BioGRID) [PMID 32814769]; RFX5 (IntAct/BioGRID) [PMID 33640491]; RNASEL (HPRD) [PMID 16166078]; RNF14 (BIND/IntAct/DIP/BioGRID/HPRD) [PMID 10085091, 11673464, 11779876, 12612084, 15604093, 17082327 and 3 more]; RNF2 (BioGRID) [PMID 24457600, 33640491]; RNF20 (IntAct/BioGRID) [PMID 22155569, 33640491, 34585037, 35785414]; RNF213 (BioGRID) [PMID 32814769]; RNF31 (BioGRID) [PMID 32814769]; RNF4 (BioGRID/HPRD) [PMID 9710597, 10617653, 11719514]; RNF40 (IntAct/BioGRID) [PMID 22155569, 33640491, 34585037, 35785414]; RNF41 (BioGRID) [PMID 34503235]; RNF6 (IntAct/BioGRID) [PMID 19345326, 28324045]; RNF8 (BioGRID) [PMID 35428760]; RNMT (BioGRID) [PMID 33640491]; RNPS1 (BioGRID) [PMID 33640491].
AR interacts with RPA1 (BioGRID) [PMID 35785414]; RPL18A (BioGRID) [PMID 32814769]; RPL23 (BioGRID) [PMID 32814769]; RPL24 (BioGRID) [PMID 32814769]; RPL27A (BioGRID) [PMID 32814769]; RPL3 (BioGRID) [PMID 32814769]; RPLP0P6 (BioGRID) [PMID 32814769]; RPRD1B (BioGRID) [PMID 35785414]; RPRD2 (IntAct/BioGRID) [PMID 33640491]; RPS11 (BioGRID) [PMID 32814769]; RPS13 (BioGRID) [PMID 32814769]; RPS16 (BioGRID) [PMID 32814769]; RPS21 (BioGRID) [PMID 28611094]; RPS23 (BioGRID) [PMID 32814769]; RPS3 (BioGRID) [PMID 32814769]; RPS4X (BioGRID) [PMID 32814769]; RPS4Y1 (BioGRID) [PMID 32814769]; RPS5 (BioGRID) [PMID 32814769]; RPS6 (BioGRID) [PMID 32814769]; RPS6KA1 (BioGRID) [PMID 32814769]; RPS7 (BioGRID) [PMID 32814769]; RPS8 (BioGRID) [PMID 32814769]; RPS9 (BIND/BioGRID) [PMID 16137620, 32814769]; RREB1 (BioGRID) [PMID 17550981]; RRM2 (BioGRID) [PMID 32814769].
AR interacts with RTCB (BioGRID) [PMID 35785414]; RTRAF (BioGRID) [PMID 35785414]; RUNX1 (HPRD) [PMID 10521447]; RUNX2 (HPRD) [PMID 10521447, 19389811]; RUVBL1 (IntAct/DIP/BioGRID) [PMID 18087039]; RUVBL2 (BioGRID) [PMID 35785414]; SAFB (IntAct) [PMID 27731383]; SAP130 (IntAct/BioGRID) [PMID 33640491]; SAP18 (BioGRID) [PMID 33640491]; SARS2 (BIND) [PMID 16137620]; SART1 (BioGRID) [PMID 33640491]; SART3 (BioGRID/HPRD) [PMID 15031286, 35785414]; SCML2 (IntAct/BioGRID) [PMID 33640491]; SEC13 (BioGRID) [PMID 32814769]; SEC16A (BioGRID) [PMID 32814769]; SEC23B (BioGRID) [PMID 32814769]; SELENBP1 (BioGRID) [PMID 1540595]; SENP2 (BioGRID) [PMID 22829593]; SETD7 (BioGRID) [PMID 21273441]; SF3B1 (BioGRID) [PMID 32814769, 35785414]; SF3B2 (BioGRID) [PMID 35785414]; SF3B3 (BioGRID) [PMID 35785414]; SFPQ (BioGRID) [PMID 17452459, 32814769, 35785414]; SGF29 (IntAct/BioGRID) [PMID 33640491]; SH2D1A (IntAct/BioGRID) [PMID 24728074].
AR interacts with SH2D1B (IntAct/BioGRID) [PMID 24728074]; SH2D2A (IntAct/BioGRID) [PMID 24728074]; SH2D3C (IntAct/BioGRID) [PMID 24728074]; SH3YL1 (BioGRID) [PMID 26305679]; SHB (IntAct/BioGRID) [PMID 24728074]; SHC1 (IntAct/BioGRID) [PMID 24728074]; SHC3 (IntAct/BioGRID) [PMID 24728074]; SHC4 (IntAct/BioGRID) [PMID 24728074]; SHE (IntAct/BioGRID) [PMID 24728074]; SIAH2 (IntAct/BioGRID) [PMID 23518348, 28549433, 33937036]; SIGLEC12 (BIND) [PMID 16137620]; SIN3A (IntAct/BioGRID/HPRD) [PMID 12612053, 16469706, 33640491, 35785414]; SIN3B (IntAct/BioGRID) [PMID 16469706, 33640491]; SIRT1 (BioGRID) [PMID 16923962]; SKI (IntAct/BioGRID) [PMID 33640491]; SKIL (IntAct/BioGRID) [PMID 33640491]; SKP2 (BioGRID) [PMID 24347472]; SLC25A4 (IntAct/HPRD) [PMID 12039962, 16120611, 16414017]; SLC25A5 (BioGRID) [PMID 32814769]; SLC25A6 (BioGRID) [PMID 32814769]; SLIRP (BioGRID) [PMID 31819114]; SMAD1 (IntAct/BioGRID/HPRD) [PMID 17183365, 23734213]; SMAD3 (BioGRID/HPRD) [PMID 11248024, 11280774, 11707452, 12226080]; SMAD4 (BioGRID/HPRD) [PMID 12226080]; SMARCA2 (IntAct/BioGRID) [PMID 18487222, 19762545, 28611094, 33640491, 34585037, 35785414].
AR interacts with SMARCA4 (BioGRID) [PMID 14966121, 18487222, 19762545, 28611094, 33640491, 34585037]; SMARCA5 (BioGRID) [PMID 34585037, 35785414]; SMARCB1 (IntAct/BioGRID) [PMID 28611094, 33640491, 34585037, 35785414]; SMARCC1 (IntAct/BioGRID) [PMID 14966121, 15923603, 28611094, 33640491, 34585037, 35785414]; SMARCC2 (IntAct/BioGRID) [PMID 28611094, 33640491, 34585037]; SMARCD1 (IntAct/BioGRID) [PMID 19762545, 28611094, 33640491, 35785414]; SMARCD2 (IntAct/BioGRID) [PMID 33640491, 34585037, 35785414]; SMARCE1 (BioGRID) [PMID 15743818, 16051670, 18559499, 28611094, 33640491, 35785414]; SMC1A (BioGRID) [PMID 35785414]; SMC3 (BioGRID) [PMID 35785414]; SMCHD1 (BioGRID) [PMID 33640491, 35785414]; SMU1 (BioGRID) [PMID 35785414]; SNRNP200 (BioGRID) [PMID 32814769, 35785414]; SNRPA (BIND) [PMID 16137620]; SNRPD2 (BIND) [PMID 16137620]; SNW1 (BioGRID) [PMID 23566155, 35785414]; SOCS3 (IntAct/BioGRID) [PMID 24728074]; SOCS6 (IntAct/BioGRID) [PMID 24728074]; SON (BioGRID) [PMID 35785414]; SP1 (IntAct/BioGRID/HPRD) [PMID 10809237, 15661808, 16728402, 17984071, 23369005]; SPATS2L (BioGRID) [PMID 28611094]; SPDEF (DIP/BioGRID/HPRD) [PMID 10625666]; SPOP (BioGRID) [PMID 19762545, 24508459, 25274033, 30244836, 33158056]; SPTBN4 (BIND) [PMID 16137620]; SQSTM1 (BioGRID) [PMID 32814769].
AR interacts with SRC (IntAct/BioGRID/HPRD) [PMID 11032808, 12933816, 15027889, 15062576, 15466214, 24728074]; SRCAP (BioGRID) [PMID 20432434]; SREBF1 (BioGRID) [PMID 18245227]; SRRT (BioGRID) [PMID 35785414]; SRSF1 (BioGRID) [PMID 35785414]; SRSF9 (BioGRID) [PMID 35785414]; SRY (BioGRID/HPRD) [PMID 11585838]; SSB (BioGRID) [PMID 35785414]; SSBP2 (IntAct/BioGRID) [PMID 33640491]; SSRP1 (BioGRID) [PMID 35785414]; STAP1 (IntAct/BioGRID) [PMID 24728074]; STAT3 (BioGRID/HPRD) [PMID 10786674, 11071847, 11322786, 11751884, 12804609, 35785414]; STIP1 (BioGRID) [PMID 35785414]; STUB1 (BioGRID/HPRD) [PMID 12559985, 15107424, 16725394, 19706771, 20661446, 21157430 and 4 more]; SUDS3 (BioGRID) [PMID 33640491]; SUGP1 (BioGRID) [PMID 33640491]; SUGP2 (BioGRID) [PMID 35785414]; SUMO1 (IntAct/HPRD) [PMID 12177000, 21242980]; SUMO2 (BioGRID) [PMID 32814769]; SUPT16H (BioGRID) [PMID 35785414]; SUPT7L (BioGRID) [PMID 33640491]; SUV39H2 (BioGRID) [PMID 28042025]; SUZ12 (BioGRID) [PMID 24457600]; SVIL (BioGRID/HPRD) [PMID 11792840]; SYK (IntAct/BioGRID) [PMID 24728074].
AR interacts with SYMPK (BioGRID) [PMID 35785414]; TAB2 (BioGRID) [PMID 16469706, 27992601]; TADA2B (BioGRID) [PMID 33640491]; TADA3 (BioGRID) [PMID 20413580]; TAF1 (BIND/BioGRID) [PMID 15899964, 20181722, 33640491]; TAF15 (BioGRID) [PMID 32814769]; TAF6L (BioGRID) [PMID 33640491]; TAF7 (IntAct/BioGRID) [PMID 33640491]; TAF8 (BioGRID) [PMID 33640491]; TAF9B (BioGRID) [PMID 33640491]; TARDBP (BioGRID) [PMID 32814769, 35785414]; TAX1BP1 (BioGRID) [PMID 32814769]; TBC1D17 (BIND) [PMID 16137620]; TBL1X (BioGRID) [PMID 33640491]; TBL1XR1 (IntAct/BioGRID) [PMID 16469706, 32814769, 33640491, 34585037, 35785414]; TBP (BioGRID) [PMID 9238003]; TBX3 (BioGRID) [PMID 35785414]; TBXA2R (BIND) [PMID 16137620]; TCEA1 (BioGRID) [PMID 35785414]; TCF20 (IntAct/BioGRID) [PMID 21935435, 28611094, 33640491, 35785414]; TCF4 (HPRD) [PMID 12799378]; TCF7L2 (BioGRID) [PMID 12799378]; TCP1 (BioGRID) [PMID 32814769]; TDG (BioGRID) [PMID 12874288]; TEAD3 (IntAct/BioGRID) [PMID 33640491].
AR interacts with TEDC1 (BioGRID) [PMID 32814769]; TELO2 (BioGRID) [PMID 32814769]; TET2 (IntAct/BioGRID) [PMID 33640491]; TFAP2A (BioGRID) [PMID 28611094]; TFPT (BIND) [PMID 16137620]; TGFB1 (BIND) [PMID 16137620]; TGFB1I1 (BIND/DIP/BioGRID/HPRD) [PMID 10075738, 11155740, 11779876, 11856738]; TGIF1 (BioGRID/HPRD) [PMID 11682623]; THRAP3 (BioGRID) [PMID 35785414]; TIPARP (BioGRID) [PMID 34264286]; TJP1 (BioGRID) [PMID 32814769]; TKFC (BioGRID) [PMID 32814769]; TKT (BioGRID) [PMID 32814769, 35785414]; TLE1 (IntAct/BioGRID) [PMID 33640491]; TLE3 (IntAct/BioGRID) [PMID 28611094, 33640491, 34585037]; TLE4 (IntAct/BioGRID) [PMID 33640491]; TLE5 (IntAct/BioGRID/HPRD) [PMID 11416139, 20163360, 33640491]; TMF1 (DIP/BioGRID/HPRD) [PMID 10428808, 12165860]; TMOD3 (BioGRID) [PMID 32814769]; TNK2 (IntAct/DIP/BioGRID) [PMID 17494760, 31819114]; TNPO1 (BioGRID) [PMID 35785414]; TNRC18 (IntAct/BioGRID) [PMID 33640491]; TNS1 (IntAct/BioGRID) [PMID 24728074]; TNS4 (IntAct/BioGRID) [PMID 24728074]; TOLLIP (BioGRID) [PMID 32814769].
AR interacts with TOM1 (BioGRID) [PMID 32814769]; TOM1L2 (BioGRID) [PMID 32814769]; TONSL (BioGRID) [PMID 32814769]; TOP1 (HPRD) [PMID 15640154]; TOP2B (BioGRID) [PMID 35785414]; TP53 (IntAct) [PMID 19481544]; TPD52 (BioGRID) [PMID 27835608]; TPM1 (BioGRID) [PMID 32814769]; TPM3 (BioGRID) [PMID 32814769]; TPM4 (BioGRID) [PMID 32814769]; TPR (BioGRID) [PMID 35785414]; TPX2 (IntAct/BioGRID) [PMID 33640491]; TRAF4 (BioGRID) [PMID 32814769]; TRERF1 (IntAct/BioGRID) [PMID 33640491]; TRIB3 (BioGRID) [PMID 32814769]; TRIM24 (IntAct/BioGRID/HPRD) [PMID 9115274, 19909775, 33640491, 34585037, 35785414]; TRIM25 (BioGRID) [PMID 32814769]; TRIM28 (BioGRID) [PMID 35785414]; TRIM32 (BioGRID) [PMID 32814769]; TRIM33 (IntAct/BioGRID) [PMID 33640491, 35785414]; TRIM68 (BioGRID) [PMID 18451177]; TRIP4 (HPRD) [PMID 12390891]; TRPS1 (IntAct/BioGRID) [PMID 33640491]; TRRAP (BioGRID) [PMID 35785414]; TSEN34 (BIND/BioGRID) [PMID 16137620, 32814769].
AR interacts with TSG101 (BioGRID/HPRD) [PMID 10508170, 23146908, 29859188]; TSPY1 (DIP) [PMID 21041627]; TTC5 (BioGRID) [PMID 21147850]; TTLL12 (BioGRID) [PMID 35785414]; TTYH1 (BIND) [PMID 16137620]; TXNDC5 (BioGRID) [PMID 25500540]; TXNL1 (BioGRID) [PMID 33640491]; TXNRD1 (BioGRID) [PMID 32814769]; TYSND1 (BioGRID) [PMID 32814769]; U2AF2 (BioGRID) [PMID 35785414]; U2SURP (BioGRID) [PMID 33640491, 35785414]; UBAP2L (BioGRID) [PMID 32814769]; UBB (BioGRID) [PMID 32814769]; UBE2I (DIP/BioGRID/HPRD) [PMID 8798622, 10383460, 11792709, 12799378, 14593076, 15256534 and 2 more]; UBE3A (DIP/BioGRID/HPRD) [PMID 9891052, 16254014, 27903893, 36109631]; UBN2 (IntAct/BioGRID) [PMID 33640491]; UBR5 (BioGRID) [PMID 32814769]; UBTF (BioGRID) [PMID 35785414]; UBXN6 (BioGRID) [PMID 32814769]; UCHL5 (BioGRID) [PMID 33640491]; UGT2B11 (BioGRID) [PMID 32814769]; UGT2B17 (IntAct) [PMID 26175416]; UHRF1 (BioGRID) [PMID 34265399]; USP10 (BioGRID) [PMID 16368182]; USP12 (BioGRID) [PMID 24056413, 25216524, 26462181].
AR interacts with USP14 (BioGRID) [PMID 28151478, 29353883, 33277366, 34548474, 34759344]; USP2 (BioGRID) [PMID 36109631]; USP22 (BioGRID) [PMID 34548474]; USP26 (BioGRID) [PMID 20501646, 27089915]; USP28 (BioGRID) [PMID 33640491]; USP34 (BioGRID) [PMID 35785414]; USP48 (BioGRID) [PMID 35785414]; USP5 (BioGRID) [PMID 35785414]; USP54 (BioGRID) [PMID 32814769]; USP7 (IntAct/BioGRID) [PMID 26175158, 33640491, 34585037, 35785414]; UXT (BioGRID/HPRD) [PMID 11854421, 21730289, 23961993]; VAV1 (IntAct/BioGRID) [PMID 24728074]; VAV2 (IntAct/BioGRID) [PMID 24728074]; VAV3 (IntAct/BioGRID) [PMID 24728074]; VCP (BioGRID) [PMID 23652004]; VDAC1 (BioGRID) [PMID 32814769]; VHL (BioGRID) [PMID 23961993, 24422631, 32943729]; VIRMA (BioGRID) [PMID 29507755]; VPS13C (BioGRID) [PMID 32814769]; VPS51 (BioGRID) [PMID 32814769]; WAC (IntAct/BioGRID) [PMID 33640491]; WAPL (BioGRID) [PMID 33640491]; WDR20 (BioGRID) [PMID 26462181]; WDR33 (BioGRID) [PMID 33640491]; WDR48 (BioGRID) [PMID 26462181].
AR interacts with WDR5 (BioGRID) [PMID 33640491, 35785414]; WDR77 (BioGRID) [PMID 12972618, 23734213]; WIPI1 (BioGRID/HPRD) [PMID 15602573]; WIZ (IntAct/BioGRID) [PMID 33640491, 35785414]; WRNIP1 (BioGRID) [PMID 33640491]; XAB2 (BIND/IntAct/BioGRID) [PMID 16137620, 33640491]; XPO1 (BioGRID) [PMID 35785414]; XPO5 (BioGRID) [PMID 35785414]; XPOT (BioGRID) [PMID 35785414]; XRCC5 (BioGRID/HPRD) [PMID 15640154, 35785414]; XRCC6 (BioGRID/HPRD) [PMID 15640154, 35785414]; XRN2 (BioGRID) [PMID 32814769, 35785414]; YAP1 (IntAct/BioGRID) [PMID 33640491, 34743733]; YES1 (IntAct/BioGRID) [PMID 24728074, 32814769]; YLPM1 (IntAct/BioGRID) [PMID 33640491, 35785414]; YWHAH (IntAct) [PMID 19996220]; YWHAQ (BioGRID) [PMID 11266503]; YWHAZ (BioGRID) [PMID 32814769]; ZBTB1 (BioGRID) [PMID 19762545]; ZBTB10 (BioGRID) [PMID 35785414]; ZBTB16 (BioGRID) [PMID 19762545, 23798432]; ZBTB21 (IntAct/BioGRID) [PMID 33640491]; ZBTB32 (BioGRID) [PMID 20147518]; ZBTB33 (IntAct/BioGRID) [PMID 33640491]; ZBTB7A (BioGRID) [PMID 20812024, 31444154].
AR interacts with ZBTB9 (IntAct/BioGRID) [PMID 33640491]; ZC3H4 (IntAct/BioGRID) [PMID 33640491]; ZCCHC8 (BioGRID) [PMID 33640491]; ZFHX3 (BioGRID) [PMID 35785414]; ZFR (BioGRID) [PMID 35785414]; ZHX3 (IntAct/BioGRID) [PMID 33640491]; ZMIZ1 (BioGRID/HPRD) [PMID 14609956, 16862223]; ZMIZ2 (BioGRID) [PMID 16051670]; ZMYM2 (BioGRID) [PMID 33640491]; ZMYM4 (BioGRID) [PMID 35785414]; ZMYND8 (IntAct/BioGRID) [PMID 33640491, 35785414]; ZNF148 (IntAct/BioGRID) [PMID 33640491]; ZNF217 (IntAct/BioGRID) [PMID 33640491]; ZNF281 (IntAct/BioGRID) [PMID 33640491]; ZNF302 (BIND) [PMID 16137620]; ZNF318 (BioGRID) [PMID 16469430]; ZNF326 (BioGRID) [PMID 35785414]; ZNF362 (IntAct/BioGRID) [PMID 33640491]; ZNF451 (BioGRID) [PMID 18656483]; ZNF462 (BioGRID) [PMID 35785414]; ZNF512B (IntAct/BioGRID) [PMID 33640491]; ZNF608 (IntAct/BioGRID) [PMID 33640491]; ZNF609 (IntAct/BioGRID) [PMID 33640491, 35785414]; ZNF610 (BIND) [PMID 16137620]; ZNF613 (BIND) [PMID 16137620].
AR interacts with ZNF880 (BIND) [PMID 16137620]; ZSCAN21 (BioGRID) [PMID 33640491].
AR is in a complex with AKT1 (CORUM) [PMID 12621049]; APPL1 (CORUM) [PMID 12621049]; CTNNB1 (CORUM) [PMID 21885566]; CTNNBIP1 (CORUM) [PMID 21885566]; EFCAB6 (CORUM) [PMID 12612053]; ESR2 (CORUM) [PMID 26015225]; KDM1A (CORUM) [PMID 16079795]; MAK (CORUM) [PMID 16951154]; NCOA3 (CORUM) [PMID 16951154]; PARK7 (CORUM) [PMID 12612053].